neuropeptide signaling pathway
Homo sapiens, Harmonizome dataset GO Biological Process Annotations 2015

The series of molecular signals generated as a consequence of a peptide neurotransmitter binding to a cell surface receptor. (Gene Ontology, GO_0007218)

Link: http://amigo.geneontology.org/amigo/term/GO:0007218
Set type: biological process

Genes (88):
ECEL1 GLRA1 OPRL1 PENK SCG5 GPR139 CPE QRFP NPBWR1 PROKR1 NMU MC2R NXPH4 PPY OPRD1 NPY2R POMC TAC1 GPR83 UCN NPBWR2 NMB AGRP NMS NTSR1
GALR1 SORCS2 PMCH GPR149 PRLHR GALP MCHR1 HCRTR1 PROK2 GLRA2 NPPA SSTR4 CMKLR2 NXPH3 PNOC OPRM1 NTSR2 NPFFR2 TENM1 PTH2 GLRB NMUR2 RAPGEF2 PROKR2 NPS
SSTR1 KISS1R NPFF NPY5R PYY NPY ADCYAP1 NPW SSTR3 PTGDR2 CALCA NPSR1 QRFPR SSTR2 NPFFR1 NMUR1 TAC3 NPVF CRCP PCSK1N PDYN SORCS1 HCRTR2 SORT1 CARTPT
GALR2 CRHR1 SSTR5 GPR143 NPB NXPH2 NPY1R GAL HCRT SORCS3 OPRK1 GALR3 GRP
